# 12589037-Table2

Organism: Homo sapiens
Source: Harmonizome dataset GeneSigDB Published Gene Signatures
Set type: PubMedID
Association: gene-PubMedID associations by PubMedID of publication reporting gene signature
Measurement: association by data aggregation

Genes (41):
- ACADVL (acyl-CoA dehydrogenase very long chain)
- ACLY (ATP citrate lyase)
- AGA (aspartylglucosaminidase)
- BPI (bactericidal permeability increasing protein)
- BTD (biotinidase)
- CA1 (carbonic anhydrase 1)
- CD164 (CD164 molecule)
- CDC6 (cell division cycle 6)
- CHL1 (cell adhesion molecule L1 like)
- COL4A5 (collagen type IV alpha 5 chain)
- CPA3 (carboxypeptidase A3)
- CPZ (carboxypeptidase Z)
- CSK (C-terminal Src kinase)
- CX3CR1 (C-X3-C motif chemokine receptor 1)
- DUSP5 (dual specificity phosphatase 5)
- FOLR1 (folate receptor alpha)
- GABRB1 (gamma-aminobutyric acid type A receptor subunit beta1)
- GMPR (guanosine monophosphate reductase)
- GSTP1 (glutathione S-transferase pi 1)
- HPGD (15-hydroxyprostaglandin dehydrogenase)
- KIF11 (kinesin family member 11)
- KIFAP3 (kinesin associated protein 3)
- MKI67 (marker of proliferation Ki-67)
- NEDD4 (NEDD4 E3 ubiquitin protein ligase)
- NFX1 (nuclear transcription factor, X-box binding 1)
- NQO2 (N-ribosyldihydronicotinamide:quinone dehydrogenase 2)
- PPP3CA (protein phosphatase 3 catalytic subunit alpha)
- PSMC6 (proteasome 26S subunit, ATPase 6)
- RBBP4 (RB binding protein 4, chromatin remodeling factor)
- SLC17A2 (solute carrier family 17 member 2)
- SLC26A2 (solute carrier family 26 member 2)
- SLC6A12 (solute carrier family 6 member 12)
- SNX1 (sorting nexin 1)
- SOD2 (superoxide dismutase 2)
- TAP1 (transporter 1, ATP binding cassette subfamily B member)
- TFAP2C (transcription factor AP-2 gamma)
- TIMP2 (TIMP metallopeptidase inhibitor 2)
- TMEM187 (transmembrane protein 187)
- TNC (tenascin C)
- TOP2B (DNA topoisomerase II beta)
- ZFP36L1 (ZFP36 like 1 zinc finger CCCH-type)

Study: PMID:12589037
Link: http://genesigdb.org/genesigdb/signaturedetail.jsp?signatureId=12589037-Table2
